Structure: pelvic girdle pre-cartilage condensation
Species: Mus musculus
Database: Alliance of Genome Resources curated wild-type expression
Identifier: EMAPA:35984
Parent terms: is a pre-cartilage condensation; part of pelvic girdle skeleton
Child terms with annotated genes: pubis pre-cartilage condensation (3)
Aspect: anatomical structure

Genes expressed here (1):
- Ccn1 (cellular communication network factor 1): (TS21, RNA in situ) PMID:1419914

Further genes annotated to more specific terms (3):
Gsc Pax1 Pax3
